Organism: Homo sapiens
Source: ChEA3 tissue library, ovary
Content: genes co-expressed with the factor in samples of this tissue

Co-expressed genes (299):
ZNF7, ZNF250, ZNF623, PTK2, PHF20L1, ZHX1, PCMTD2, NRBP2, ZNF252P, PUF60, C8orf33, OGT, GATAD1, TOMM20, ZNF16, ZKSCAN8, ZNF572, ZFP62, ZNF33A, EIF3H, ZNF217, ZNF33B, RPS18, C5orf24, ELOCP21,
SLC25A36, ZNF518A, EIF3E, CCNB1IP1, ZNF664, TIA1, LMBR1, CTCFL, RAD21, RSBN1L, GOLGA6L9, SNX16, SIX4, ZNF485, MAF1, CHRAC1, UBE3A, OXR1, WRNIP1, TSLIG2, ZNF431, CCNT2, AP001052.1, RBM12B, PCMTD1,
TARBP1, DENND11, ZBTB10, EEF1D, DPY19L4, LRPPRC, EFR3A, AZIN1, KIFC2, REV1, GTPBP10, WDR26, LGR6, RBM25, ZRANB2, RBBP4, NUP133, DERL1, DUXAP9, ZNF678, GMCL1, MCMDC2, RNF152, RP11-468O2.1, ZNF644,
KCND2, RNF139, TMEM209, TMEM65, RPL8, ZMYM4, ZMYM1, RPL5, ESR1, AC136289.1, G3BP1, GDF6, LRRC58, THUMPD1, KDM7A, COP1, PPP4R2, HEATR1, RPL30, SH3YL1, DEPTOR, RAB4A, KRIT1, SETDB1, DMAC2L,
STAG2, CYC1, BRD2, ZNF770, VCPIP1, MYSM1, COMMD5, KHDC4, ADNP, SLC35A3, MOB1B, RPS8, MTND3P2, ATF6B, ZC2HC1A, MYO5C, RBM39, CGGBP1, CEP68, SUDS3, CEBPZOS, PHIP, SAMD12, AC064836.3, XPO1,
ZFAND1, UBN2, SLC30A6, FLVCR1, PPP6R3, GALNT4, PPM1A, RNPC3, ACTR3C, RB1CC1, FNTA, PEX1, DEK, DCTN4, RP11-580P21.1, ANAPC7, SLC25A40, ZNF37A, APPL1, SCAI, FAM91A1, ZNF800, RPS7, RPL10A, RPL31,
ZNF788P, NR2C2, RPL14, ZMYM6, ZNF704, LY6E, SACK1H, ARPIN, BEND7, XIAP, RANBP9, CPSF6, TRMT13, ZNF564, CFAP68, GATC, BTG3, YIPF4, BCAM, PNMA8A, EXOC4, USP53, DCST2, H3-3A, PURB,
NXNL2, PBX1, CCDC14, IRF2BP2, ZNF879, AC093826.1, PYCR3, ZNF34, PROKR1, E2F5, ZNF639, FAM8A1, ATP6V1C1, CDC42P3, TRIM27, FBXO32, HSF1, PPP1R21, AL132640.1, MAPK15, VPS50, KHDRBS1, PTPN4, MC4R, ABI2,
AC107081.1, GLRX5, MTCO1P49, ZNF506, DCAF16, TMBIM7P, SMARCD3, MSLN, SYBU, PDE10A, RHEX, SELENOI, C8orf82, MYLIP, MTCO3P39, ARHGAP39, SLC17A7, RBM17, ZNF107, ZC3HAV1L, HAUS3, TFAM, RAB5B, TIGD5, RMDN1,
PRSS40A, RBM27, BTBD1, COQ8A, EPC1, MRE11, AGAP13P, UBL3, SACK1A, ZBTB41, LEMD3, ZNF677, NPR1, ANKRD6, MRPL30, ZBTB37, ZNF100, GFUS, HOXC4, C1GALT1P1, HLA-DOA, OR1F12P, RP11-638L3.4, RP11-345J4.3, FNIP1,
NRIP1, EPC2, TC2N, SPIN3, RP4-791K14.2, CCNL2, GOPC, KLHL24, ZNF626, TMEM67, WASF5P, BACE2, ZNF197, CARF, PRUNE2, WRN, PUM2, YBX1P4, ZNF322, UBQLN2, CUL1, ABCB10, CCDC8, OTUD7B, RP11-488L18.4,
USP1, PGGT1BP1, RCN2, EIF2AK2, BEST2, GTF2A1, TRIQK, MEF2A, AC090154.1, EMC2, PPA1, RP11-56P9.8, TSPYL5, PTGES3, GABPA, PTCD3, RASSF9, CRCP, ZNF181, ZC3H11A, RP3-431P23.2, TASOR2, ZNF117, PALS2

Transcription factor: ZNF251 (zinc finger protein 251)
